# decreased diameter of long bones

Organism: Mus musculus
Source: Mouse Genome Informatics, Mammalian Phenotype annotations of single-gene genotypes

reduced width of the cross-sectional distance that extends from one lateral edge of a long bone, through its center and to the opposite lateral edge

Genes whose perturbation gives this phenotype (5):
- Bmp5 (bone morphogenetic protein 5): Bmp5<se>/Bmp5<se> PMID:7710253; Bmp5<se>/Bmp5<se> PMID:24539717
- Cacna1s (calcium channel, voltage-dependent, L type, alpha 1S subunit): Cacna1s<mdg>/Cacna1s<mdg> PMID:14300095
- Egr2 (early growth response 2): Egr2<tm1Pch>/Egr2<tm1Pch> PMID:8565822
- P2rx7 (purinergic receptor P2X, ligand-gated ion channel, 7): P2rx7<tm1Gab>/P2rx7<tm1Gab> PMID:12677010
- sy (shaker-with-syndactylism deletion region): sy/sy

Further genes annotated to more specific terms (19):
- Asap1 (ArfGAP with SH3 domain, ankyrin repeat and PH domain1)
- Cant1 (calcium activated nucleotidase 1)
- Col12a1 (collagen, type XII, alpha 1)
- Col1a1 (collagen, type I, alpha 1)
- Flnb (filamin, beta)
- Igfals (insulin-like growth factor binding protein, acid labile subunit)
- Il6st (interleukin 6 signal transducer)
- Irak3 (interleukin-1 receptor-associated kinase 3)
- Itln1 (intelectin 1 (galactofuranose binding))
- Klf10 (Kruppel-like transcription factor 10)
- Lgi4 (leucine-rich repeat LGI family, member 4)
- Lrp5 (low density lipoprotein receptor-related protein 5)
- M14104Asr
- Notch2 (notch 2)
- Phex (phosphate regulating endopeptidase homolog, X-linked)
- Ptpn2 (protein tyrosine phosphatase, non-receptor type 2)
- Runx2 (runt related transcription factor 2)
- Runx3 (runt related transcription factor 3)
- Tbx15 (T-box 15)

Identifier: MP:0008150
Synonyms: decreased periosteal diameter of long bones; reduced diameter of long bones; reduced periosteal diameter of long bones; thin long bones
Parent terms: is a abnormal long bone morphology
Child terms with annotated genes: decreased diameter of femur (16); decreased diameter of humerus (2); decreased diameter of radius (3); decreased diameter of tibia (7); decreased diameter of ulna (2)
